# NRD1

Organism: Homo sapiens
Source: miEAA, NPInter mature

microRNAs (26):
- hsa-miR-125b-5p
- hsa-miR-130a-3p
- hsa-miR-134-5p
- hsa-miR-137-3p
- hsa-miR-142-3p
- hsa-miR-17-3p
- hsa-miR-181b-3p
- hsa-miR-1972
- hsa-miR-20b-3p
- hsa-miR-23a-3p
- hsa-miR-23b-3p
- hsa-miR-302a-3p
- hsa-miR-302b-3p
- hsa-miR-302f
- hsa-miR-3118
- hsa-miR-3157-5p
- hsa-miR-3164
- hsa-miR-323a-3p
- hsa-miR-340-5p
- hsa-miR-4317
- hsa-miR-466
- hsa-miR-509-3-5p
- hsa-miR-509-3p
- hsa-miR-5590-3p
- hsa-miR-615-3p
- hsa-miR-660-5p
